SRCAP (Homo sapiens): relations recorded in curated interaction databases

SRCAP interacts with ACTB (BioGRID) [PMID 35271311]; ACTBL2 (IntAct/BioGRID) [PMID 28514442, 33961781]; ACTC1 (BioGRID) [PMID 30890647]; ACTG1 (BioGRID) [PMID 35271311]; ACTL6A (IntAct/BioGRID/HPRD) [PMID 15647280, 16230350, 35831314]; ACTR5 (HPRD) [PMID 16230350]; ACTR6 (IntAct/BioGRID/HPRD) [PMID 15647280, 16230350, 24463511, 26186194, 28514442, 33961781 and 1 more]; ACTR8 (HPRD) [PMID 16230350]; AGR2 (BioGRID) [PMID 30575818]; ANKRD11 (IntAct) [PMID 32296183]; ANLN (BioGRID) [PMID 31586073]; ANP32E (IntAct) [PMID 24463511]; APEX1 (BioGRID) [PMID 34079125]; AR (BioGRID) [PMID 20432434]; ASF1A (BioGRID) [PMID 34079125]; ASH2L (BioGRID) [PMID 34079125]; ATG9A (HPRD) [PMID 16169070]; BRD8 (IntAct/BioGRID/HPRD) [PMID 15647280, 16230350, 24463511, 35831314]; CARD8 (IntAct/BioGRID) [PMID 26186194, 28514442, 33961781]; CARM1 (BioGRID/HPRD) [PMID 14500758]; CCNC (IntAct) [PMID 32296183]; CDK9 (BioGRID) [PMID 22939629]; CEP70 (IntAct) [PMID 32296183]; CFDP1 (BioGRID) [PMID 22939629]; CREBBP (BioGRID/HPRD) [PMID 10347196, 11581372].
SRCAP interacts with CSGALNACT1 (BioGRID) [PMID 33961781]; DIS3L (IntAct/BioGRID) [PMID 26496610]; DMAP1 (IntAct/BioGRID/HPRD) [PMID 14966270, 15647280, 16230350, 20946988, 22939629, 24463511 and 3 more]; DR1 (BioGRID) [PMID 33961781]; ELF1 (IntAct/BioGRID) [PMID 35140242]; ELF2 (IntAct/BioGRID) [PMID 35140242]; ELF4 (IntAct/BioGRID) [PMID 35140242]; EP300 (BioGRID) [PMID 10347196, 11581372]; EP400 (IntAct/HPRD) [PMID 15647280, 16230350, 24463511]; EPC1 (IntAct/HPRD) [PMID 15647280, 16230350, 24463511]; EPC2 (IntAct) [PMID 15647280, 24463511]; ETS1 (IntAct/BioGRID) [PMID 35140242]; FTL (BioGRID) [PMID 33961781]; GPRASP3 (IntAct) [PMID 32296183]; H1-6 (IntAct/BioGRID) [PMID 24981860]; H2AZ1 (IntAct/BioGRID) [PMID 22467210, 24463511, 28242625, 33961781, 35271311]; H2BC1 (IntAct/BioGRID) [PMID 26186194, 28514442, 33961781]; H2BC10 (IntAct/BioGRID) [PMID 24463511, 25281560, 33961781, 34079125]; H2BC21 (BioGRID) [PMID 35271311]; H2BC26 (BioGRID) [PMID 33961781]; H2BC3 (BioGRID) [PMID 27248496]; H2BC4 (IntAct/BioGRID) [PMID 24463511, 25281560, 33961781, 34079125]; H2BC6 (IntAct/BioGRID) [PMID 24463511, 25281560, 33961781, 34079125]; H2BC7 (IntAct/BioGRID) [PMID 24463511, 25281560, 33961781, 34079125]; H2BC8 (IntAct/BioGRID) [PMID 24463511, 25281560, 33961781, 34079125].
SRCAP interacts with H3-3A (BioGRID) [PMID 36089195]; H3-3B (BioGRID) [PMID 36089195]; H3C1 (IntAct/BioGRID) [PMID 24463511, 34079125, 36089195]; H3C10 (IntAct/BioGRID) [PMID 24463511, 34079125, 36089195]; H3C11 (IntAct/BioGRID) [PMID 24463511, 34079125, 36089195]; H3C12 (IntAct/BioGRID) [PMID 24463511, 34079125, 36089195]; H3C2 (IntAct/BioGRID) [PMID 24463511, 34079125, 36089195]; H3C3 (IntAct/BioGRID) [PMID 24463511, 34079125, 36089195]; H3C4 (IntAct/BioGRID) [PMID 24463511, 34079125, 36089195]; H3C6 (IntAct/BioGRID) [PMID 24463511, 34079125, 36089195]; H3C7 (IntAct/BioGRID) [PMID 24463511, 34079125, 36089195]; H3C8 (IntAct/BioGRID) [PMID 24463511, 34079125, 36089195]; H4C1 (IntAct/BioGRID) [PMID 24463511, 27248496, 30804502]; H4C11 (IntAct/BioGRID) [PMID 24463511, 27248496, 30804502]; H4C12 (IntAct/BioGRID) [PMID 24463511, 27248496, 30804502]; H4C13 (IntAct/BioGRID) [PMID 24463511, 27248496, 30804502]; H4C14 (IntAct/BioGRID) [PMID 24463511, 27248496, 30804502]; H4C15 (IntAct/BioGRID) [PMID 24463511, 27248496, 30804502]; H4C16 (IntAct/BioGRID) [PMID 24463511, 27248496, 30804502]; H4C2 (IntAct/BioGRID) [PMID 24463511, 27248496, 30804502]; H4C3 (IntAct/BioGRID) [PMID 24463511, 27248496, 30804502]; H4C4 (IntAct/BioGRID) [PMID 24463511, 27248496, 30804502]; H4C5 (IntAct/BioGRID) [PMID 24463511, 27248496, 30804502]; H4C6 (IntAct/BioGRID) [PMID 24463511, 27248496, 30804502]; H4C8 (IntAct/BioGRID) [PMID 24463511, 27248496, 30804502].
SRCAP interacts with H4C9 (IntAct/BioGRID) [PMID 24463511, 27248496, 30804502]; HECW2 (BioGRID) [PMID 24163370]; HMGA1 (BioGRID) [PMID 35271311]; HMGN5 (BioGRID) [PMID 35271311]; HNF4A (IntAct/BioGRID) [PMID 35140242]; IFNLR1 (BioGRID) [PMID 33961781]; IK (BioGRID) [PMID 22939629]; ING3 (IntAct/HPRD) [PMID 15647280, 16230350, 24463511]; INO80B (HPRD) [PMID 16230350]; INO80C (HPRD) [PMID 16230350]; INO80E (HPRD) [PMID 16230350]; IPO9 (IntAct) [PMID 24463511]; JUN (IntAct) [PMID 25609649]; KAT2B (HPRD) [PMID 11581372]; KAT5 (IntAct/BioGRID/HPRD) [PMID 14966270, 15647280, 16230350, 24463511]; MAD2L1 (BioGRID) [PMID 33961781]; MAU2 (IntAct/BioGRID) [PMID 26496610]; MEAF6 (IntAct/HPRD) [PMID 15647280, 16230350]; MED20 (IntAct) [PMID 32296183]; MIPOL1 (IntAct) [PMID 32296183]; MORF4L1 (IntAct/BioGRID/HPRD) [PMID 15647280, 16230350, 17573780, 24463511]; MORF4L2 (IntAct/BioGRID/HPRD) [PMID 15647280, 16230350, 17573780, 24463511]; MRGBP (IntAct/BioGRID/HPRD) [PMID 15647280, 16230350, 17573780, 24463511]; MSN (BioGRID) [PMID 22939629]; MYC (IntAct/BioGRID) [PMID 29467282, 35140242].
SRCAP interacts with NAA40 (BioGRID) [PMID 33916271]; NAP1L1 (IntAct) [PMID 24463511]; NCOA2 (HPRD) [PMID 14500758]; NCOR1 (IntAct/BioGRID) [PMID 11013263, 35831314]; NEUROG3 (BioGRID) [PMID 33961781]; NFATC2IP (IntAct/BioGRID) [PMID 28514442, 33961781]; NFIX (IntAct/BioGRID) [PMID 35140242]; NFRKB (HPRD) [PMID 16230350]; NUCKS1 (BioGRID) [PMID 35271311]; NUF2 (IntAct/BioGRID) [PMID 26496610]; NUMA1 (BioGRID) [PMID 35271311]; NUP43 (BioGRID) [PMID 37689310]; OBSL1 (BioGRID) [PMID 24711643]; P4HA3 (IntAct/BioGRID) [PMID 28514442, 33961781]; PARP1 (IntAct/BioGRID) [PMID 24463511, 34079125]; PAX6 (IntAct/BioGRID) [PMID 35140242]; PDK1 (IntAct/BioGRID) [PMID 26496610]; PIPSL (BioGRID) [PMID 33961781]; PLEKHA4 (BioGRID) [PMID 31091453]; POLR1E (BioGRID) [PMID 34079125]; POLR1G (BioGRID) [PMID 34079125]; PRKDC (IntAct) [PMID 24463511]; PRKN (BioGRID) [PMID 35256949]; PTPN3 (IntAct) [PMID 32296183]; QPRT (IntAct/BioGRID) [PMID 26186194, 28514442, 33961781].
SRCAP interacts with RAMP2 (HPRD) [PMID 16230350]; RIGI (BioGRID) [PMID 32513696]; RNF168 (IntAct/BioGRID) [PMID 26496610]; RUVBL1 (IntAct/BioGRID/HPRD) [PMID 15647280, 16230350, 22939629, 24463511, 28514442, 28561026 and 3 more]; RUVBL2 (IntAct/BioGRID/HPRD) [PMID 15647280, 16230350, 17643375, 22939629, 24463511, 28514442 and 4 more]; SAFB2 (BioGRID) [PMID 22939629]; SARNP (BioGRID) [PMID 22939629]; SERTAD3 (IntAct) [PMID 32296183]; SF3A1 (BioGRID) [PMID 35831314]; SF3B3 (BioGRID) [PMID 35831314]; SIRT6 (BioGRID) [PMID 34244565]; SMARCA4 (BioGRID) [PMID 35831314]; SMARCB1 (BioGRID) [PMID 35831314]; SMARCC1 (BioGRID) [PMID 35831314]; SMARCC2 (BioGRID) [PMID 35831314]; SSRP1 (IntAct) [PMID 24463511]; SUMO2 (BioGRID) [PMID 32786267]; SUPT16H (IntAct) [PMID 24463511]; TERF2IP (BioGRID) [PMID 34079125]; TIPARP (BioGRID) [PMID 35439318]; TOP1 (BioGRID) [PMID 35271311]; TOP3B (BioGRID) [PMID 35748872]; TRIM24 (BioGRID) [PMID 31753913]; TRIM28 (BioGRID) [PMID 35831314]; TRIM54 (IntAct) [PMID 32296183].
SRCAP interacts with TRIM67 (BioGRID) [PMID 36215168]; TROAP (HPRD) [PMID 16230350]; TRRAP (IntAct/HPRD) [PMID 15647280, 16230350, 24463511]; USHBP1 (IntAct) [PMID 32296183]; VIRMA (BioGRID) [PMID 29507755]; VPS72 (IntAct/BioGRID/HPRD) [PMID 15647280, 16230350, 22939629, 24463511, 35831314]; XRCC5 (IntAct) [PMID 24463511]; XRCC6 (IntAct) [PMID 24463511]; YEATS4 (IntAct/BioGRID/HPRD) [PMID 15647280, 16230350, 24463511, 26186194, 26496610, 28514442 and 1 more]; YY1 (IntAct/BioGRID) [PMID 35140242]; ZBTB7A (IntAct/DIP) [PMID 26816381]; ZNHIT1 (IntAct/BioGRID/HPRD) [PMID 15647280, 16230350, 24463511, 28561026, 33961781, 35831314].
SRCAP is in a complex with ACTL6A (IntAct/CORUM) [PMID 14681455, 14966270, 15647280, 16634648, 17101442, 25176633]; ACTR6 (IntAct/CORUM) [PMID 14681455, 15647280, 16634648, 17101442, 25176633]; BRD8 (CORUM) [PMID 14966270]; DMAP1 (IntAct/CORUM) [PMID 14681455, 14966270, 15647280, 16634648, 17101442, 25176633]; EAF2 (CORUM) [PMID 15647280]; EP400 (CORUM) [PMID 14966270]; EPC1 (CORUM) [PMID 14966270]; H2AZ1 (CORUM) [PMID 15647280]; HDAC3 (CORUM) [PMID 11013263]; NCOR1 (CORUM) [PMID 11013263]; RUVBL1 (IntAct/CORUM) [PMID 14681455, 14966270, 15647280, 16634648, 17101442, 25176633]; RUVBL2 (IntAct/CORUM) [PMID 14681455, 14966270, 15647280, 16634648, 17101442, 25176633]; SF3A1 (CORUM) [PMID 11013263]; SF3B3 (CORUM) [PMID 11013263]; SMARCA4 (CORUM) [PMID 11013263]; SMARCB1 (CORUM) [PMID 11013263]; SMARCC1 (CORUM) [PMID 11013263]; SMARCC2 (CORUM) [PMID 11013263]; TRIM28 (CORUM) [PMID 11013263]; TRRAP (CORUM) [PMID 14966270]; VPS72 (IntAct/CORUM) [PMID 14681455, 14966270, 15647280, 16634648, 17101442, 25176633]; YEATS4 (IntAct/CORUM) [PMID 14681455, 15647280, 16634648, 17101442, 25176633]; ZNHIT1 (IntAct/CORUM) [PMID 14681455, 15647280, 16634648, 17101442, 25176633].